Organism: Homo sapiens
Source: miEAA, GO Annotations indirect mature

microRNAs (38):
- hsa-miR-1207-5p
- hsa-miR-1237-5p
- hsa-miR-128-3p
- hsa-miR-129-5p
- hsa-miR-1321
- hsa-miR-15a-5p
- hsa-miR-192-5p
- hsa-miR-195-5p
- hsa-miR-215-5p
- hsa-miR-218-5p
- hsa-miR-2277-5p
- hsa-miR-27b-3p
- hsa-miR-29a-3p
- hsa-miR-31-5p
- hsa-miR-3148
- hsa-miR-3184-5p
- hsa-miR-423-5p
- hsa-miR-4270
- hsa-miR-4441
- hsa-miR-4488
- hsa-miR-4649-5p
- hsa-miR-4688
- hsa-miR-4697-5p
- hsa-miR-4739
- hsa-miR-4756-5p
- hsa-miR-4763-3p
- hsa-miR-486-3p
- hsa-miR-5090
- hsa-miR-570-3p
- hsa-miR-6721-5p
- hsa-miR-6729-5p
- hsa-miR-6743-5p
- hsa-miR-6754-5p
- hsa-miR-6775-5p
- hsa-miR-6805-5p
- hsa-miR-7106-5p
- hsa-miR-744-5p
- hsa-miR-766-5p

microRNA set: positive regulation of metanephric glomerulus development (GO:0072300)
